GO term: NAD+-protein-C-terminal glycine ADP-ribosyltransferase activity
Species: Rattus norvegicus
Database: Gene Ontology annotations
Description: Catalysis of the reaction: [protein]-C-terminal glycine + NAD+ = [protein]-C-terminal O-(ADP-D-ribosyl)-glycine + nicotinamide.
Identifier: GO:0140802
Parent terms: is a NAD+-protein mono-ADP-ribosyltransferase activity
Aspect: molecular function
Evidence codes: IEA electronic annotation; ISO sequence orthology

Genes annotated directly (1):
- Parp9 (poly (ADP-ribose) polymerase family, member 9): enables, IEA; ISO
